# Epithelial cell, Ovary, Ovarian Cancer

Organism: Homo sapiens
Source: CellMarker 2.0
Tissue: Ovary
Condition: Ovarian Cancer

Marker genes (17):
- DSP (desmoplakin): single-cell sequencing (PMID 28111004)
- E-cadherin: experiment (PMID 32243841)
- KRT8 (keratin 8): reported as CK8; experiment (PMID 32243841, 34775482)
- KRT18 (keratin 18): single-cell sequencing (PMID 28111004)
- CK18: experiment (PMID 32243841)
- OCLN (occludin): single-cell sequencing (PMID 28111004)
- TIGIT (T cell immunoreceptor with Ig and ITIM domains): experiment (PMID 33771891)
- E‐cadherin: experiment (PMID 30883751)
- SOX17 (SRY-box transcription factor 17): experiment (PMID 34775482)
- KRT19 (keratin 19): single-cell sequencing (PMID 28111004)
- CDH1 (cadherin 1): experiment (PMID 34775482); single-cell sequencing (PMID 28111004)
- CLDN4 (claudin 4): experiment (PMID 34775482); single-cell sequencing (PMID 28111004)
- CD24 (CD24 molecule): single-cell sequencing (PMID 28111004)
- WFDC2 (WAP four-disulfide core domain 2): experiment (PMID 34775482)
- EPCAM (epithelial cell adhesion molecule): experiment (PMID 33933142, 34775482)
- PDCD1 (programmed cell death 1): reported as PD-1; experiment (PMID 33771891)
- β‐catenin: experiment (PMID 30883751)

Cell Ontology: CL:0000066
Papers: Single cell sequencing reveals heterogeneity within ovarian cancer epithelium and cancer associated stromal cells. Gynecologic oncology 2017 (PMID 28111004) | Increased expression of neurotensin in high grade serous ovarian carcinoma with evidence of serous tubal intraepithelial carcinoma. The Journal of pathology 2019 (PMID 30883751) | Developing Organoids from Ovarian Cancer as Experimental and Preclinical Models. Stem cell reports 2020 (PMID 32243841) | High-dimensional analysis of the adenosine pathway in high-grade serous ovarian cancer. Journal for immunotherapy of cancer 2021 (PMID 33771891) | The lnc-CTSLP8 upregulates CTSL1 as a competitive endogenous RNA and promotes ovarian cancer metastasis. Journal of experimental & clinical cancer research : CR 2021 (PMID 33933142) | Single-cell RNA-seq highlights a specific carcinoembryonic cluster in ovarian cancer. Cell death & disease 2021 (PMID 34775482)
